Organism: Danio rerio
Source: Alliance of Genome Resources curated wild-type expression
Aspect: zebrafish anatomy

Genes expressed here (35):
- elk3 (ETS transcription factor ELK3): (Pharyngula:Prim-5, RNA in situ) PMID:23072875
- slc43a3a (solute carrier family 43 member 3a): (Pharyngula:Prim-5, RNA in situ) PMID:23072875
- gata2a (GATA binding protein 2a): (Pharyngula:Prim-5, RNA in situ) PMID:32054973; (Pharyngula:Prim-5, RNA in situ) PMID:25758220; 1 more
- aqp8a.1 (aquaporin 8a, tandem duplicate 1): (Pharyngula:Prim-5, RNA in situ) PMID:23072875
- kdrl (kinase insert domain receptor like): (Pharyngula:Prim-15, RNA in situ) PMID:28877957; (Pharyngula:Prim-5, RNA in situ) PMID:27499523; 4 more
- acer2 (alkaline ceramidase 2): (Pharyngula:Prim-5, RNA in situ) PMID:23072875
- mcamb (melanoma cell adhesion molecule b): (Pharyngula:Prim-5, RNA in situ) PMID:24335906
- tie1 (tyrosine kinase with immunoglobulin-like and EGF-like domains 1): (Pharyngula:Prim-5, RNA in situ) PMID:9603430; (Hatching:Long-pec, RNA in situ) PMID:26478012
- slc29a1b (solute carrier family 29 member 1b): (Pharyngula:Prim-5, RNA in situ) PMID:23072875
- prcp (prolylcarboxypeptidase (angiotensinase C)): (Pharyngula:Prim-5, RNA in situ) PMID:23072875
- snx3 (sorting nexin 3): (Pharyngula:Prim-5, RNA in situ) PMID:23072875
- arl4aa (ARF like GTPase 4Aa): (Pharyngula:Prim-5, RNA in situ) PMID:23072875
- tgfb1b (transforming growth factor, beta 1b): (Segmentation:26+ somites, RNA in situ) PMID:27499523; (Pharyngula:Prim-5, RNA in situ) PMID:23072875
- tmem88a (transmembrane protein 88 a): (Pharyngula:Prim-5, RNA in situ) PMID:23072875
- lmo2 (LIM domain only 2 (rhombotin-like 1)): (Segmentation:10-13 somites, RNA in situ) PMID:18243489
- tal1 (T-cell acute lymphocytic leukemia 1): (Segmentation:10-13 somites, RNA in situ) PMID:18243489; (Segmentation:20-25 somites, RNA in situ) PMID:18156164
- tgfb3 (transforming growth factor, beta 3): (Segmentation:26+ somites, RNA in situ) PMID:27499523
- unc119a1 (unc-119 lipid binding chaperone a1): (Pharyngula:Prim-5, RNA in situ) PMID:23072875
- tgfb1a (transforming growth factor, beta 1a): (Segmentation:26+ somites, RNA in situ) PMID:27499523
- angpt2b (angiopoietin 2b): (Pharyngula:Prim-5, RNA in situ) PMID:20156556
- dipk2b (divergent protein kinase domain 2B): (Pharyngula:Prim-5, RNA in situ) PMID:23072875
- tgfbr2b (transforming growth factor beta receptor 2b): (Segmentation:26+ somites, RNA in situ) PMID:27499523
- cldn11a (claudin 11a): (Pharyngula:Prim-5, RNA in situ) PMID:23072875
- sgk2a (serum/glucocorticoid regulated kinase 2a): (Pharyngula:Prim-5, RNA in situ) PMID:23072875
- tmem205 (transmembrane protein 205): (Pharyngula:Prim-5, RNA in situ) PMID:23072875
- ctps1b (CTP synthase 1b): (Pharyngula:Prim-5, RNA in situ) PMID:23072875
- aqp7 (aquaporin 7): (Pharyngula:Prim-5, RNA in situ) PMID:23072875
- tek (TEK tyrosine kinase, endothelial): (Pharyngula:Prim-5, RNA in situ) PMID:9603430
- plac8l1 (PLAC8 like 1): (Pharyngula:Prim-5, RNA in situ) PMID:23072875
- trim2a (tripartite motif containing 2a): (Pharyngula:Prim-5, RNA in situ) PMID:23072875
- lamc3 (laminin subunit gamma 3): (Pharyngula:Prim-5, RNA in situ) PMID:23072875
- fli1 (Fli-1 proto-oncogene, ETS transcription factor): (Pharyngula:Prim-5, RNA in situ) PMID:35276066; (Pharyngula:Prim-5, RNA in situ) PMID:29168762; 4 more
- cdh5 (cadherin 5): (Pharyngula:Prim-5, RNA in situ) PMID:28087636; (Pharyngula:Prim-5, RNA in situ) PMID:28394883; 1 more
- reps2 (RALBP1 associated Eps domain containing 2): (Pharyngula:Prim-5, RNA in situ) PMID:23072875
- glipr2 (GLI pathogenesis related 2): (Pharyngula:Prim-5, RNA in situ) PMID:23072875

Further genes annotated to more specific terms (39):
aplnra, aplnrb, avpr1ab, cldn5b, cxcr4a, cyp1a, dab2, dll4, dre-mir-107, dre-mir-221, dre-mir-222, efnb2a, ephb4a, etsrp, ezh2, fli1rs, flt1, flt4, fmnl3, foxc1a, foxc1b, hey2, hhex, ilk, kdr,
ldb2a, lyve1b, mb, notch1b, nrp1a, plvapb, plxnd1, ptgs1, ptprja, ptprjb.1, runx1, sox18, sox7, yrk

Structure: vascular endothelium
Simple squamous epithelium which lines blood and lymphatic vessels and the heart.
Identifier: ZFA:0001639
Synonyms: endothelia
Parent terms: is a simple squamous epithelium; part of vasculature
Child terms with annotated genes: blood vessel endothelium (41); lymph vessel endothelium (1)
